SIK1 (salt inducible kinase 1)
Homo sapiens, KEA3, Cheng.PPI library

Content: binding partners compiled by Cheng and colleagues

Interacting proteins (7):
- YWHAZ (tyrosine 3-monooxygenase/tryptophan 5-monooxygenase activation protein zeta)
- ELAVL1 (ELAV like RNA binding protein 1)
- CRTC2 (CREB regulated transcription coactivator 2)
- NMNAT1 (nicotinamide nucleotide adenylyltransferase 1)
- SUPT5H (SPT5 homolog, DSIF elongation factor subunit)
- VAPA (VAMP associated protein A)
- RPL3 (ribosomal protein L3)
